Organism: Homo sapiens
Source: RegNetwork

Targets (3):
- ATN1 (atrophin 1)
- RUNX1 (RUNX family transcription factor 1)
- RUNX2 (RUNX family transcription factor 2)

Regulator: KAT6B (lysine acetyltransferase 6B)
